Organism: Rattus norvegicus
Source: Gene Ontology annotations
Aspect: biological process
Evidence codes: ISO sequence orthology; ISS sequence or structural similarity

Genes annotated directly (2):
- Ampd3 (adenosine monophosphate deaminase 3): acts upstream of or within, ISO | involved in, ISO
- Bad (BCL2-associated agonist of cell death): involved in, ISS; ISO

Further genes annotated to more specific terms (74):
- AABR07028748.1
- AABR07071101.1
- AC110981.1
- Adpgk (ADP-dependent glucokinase)
- Ak1 (adenylate kinase 1)
- Ak2 (adenylate kinase 2)
- Ak3 (adenylate kinase 3)
- Ak4 (adenylate kinase 4)
- Aldoa (aldolase, fructose-bisphosphate A)
- Aldoart2 (aldolase 1 A, retrogene 2)
- Aldob (aldolase, fructose-bisphosphate B)
- Aldoc (aldolase, fructose-bisphosphate C)
- Bcl2l13 (Bcl2-like 13)
- Bpgm (bisphosphoglycerate mutase)
- Col6a1 (collagen type VI alpha 1 chain)
- Eno1 (enolase 1)
- Eno2 (enolase 2)
- Eno3 (enolase 3)
- Eno4 (enolase 4)
- Enpp1 (ectonucleotide pyrophosphatase/phosphodiesterase 1)
- ENSRNOG00000063421
- ENSRNOG00000066746
- Entpd1 (ectonucleoside triphosphate diphosphohydrolase 1)
- Fabp1 (fatty acid binding protein 1)
- Fkrp (fukutin related protein)
- Foxk1 (forkhead box K1)
- Foxk2 (forkhead box K2)
- Galk1 (galactokinase 1)
- Galt (galactose-1-phosphate uridylyltransferase)
- Gapdh (glyceraldehyde-3-phosphate dehydrogenase)
- Gapdhl10 (glyceraldehyde-3-phosphate dehydrogenase like 10)
- Gapdhl2 (glyceraldehyde-3-phosphate dehydrogenase like 2)
- Gapdhl3 (glyceraldehyde-3-phosphate dehydrogenase like 3)
- Gapdhs (glyceraldehyde-3-phosphate dehydrogenase, spermatogenic)
- Gck (glucokinase)
- Gpi (glucose-6-phosphate isomerase)
- Hk1 (hexokinase 1)
- Hk2 (hexokinase 2)
- Hk3 (hexokinase 3)
- Hkdc1 (hexokinase domain containing 1)
- Hspa12a (heat shock protein family A (Hsp70) member 12A)
- Lipa (lipase A, lysosomal acid type)
- LOC108352348
- LOC120096209 (glyceraldehyde-3-phosphate dehydrogenase-like)
- LOC120101714 (glyceraldehyde-3-phosphate dehydrogenase-like)
- LOC134480667 (glyceraldehyde-3-phosphate dehydrogenase-like)
- LOC134480898 (glyceraldehyde-3-phosphate dehydrogenase-like)
- LOC134481589 (glyceraldehyde-3-phosphate dehydrogenase-like)
- LOC134483923 (glyceraldehyde-3-phosphate dehydrogenase-like)
- LOC246267 (resection-induced TPI (rs11))
- Mfsd8 (major facilitator superfamily domain containing 8)
- Mir100hgl (Mir100 Mirlet7a-2 Mir125b-1 cluster host gene like)
- Mttp (microsomal triglyceride transfer protein)
- Nt5e (5' nucleotidase, ecto)
- Nudt9 (nudix hydrolase 9)
- Pfkfb1 (6-phosphofructo-2-kinase/fructose-2,6-biphosphatase 1)
- Pfkfb2 (6-phosphofructo-2-kinase/fructose-2,6-biphosphatase 2)
- Pfkfb3 (6-phosphofructo-2-kinase/fructose-2,6-biphosphatase 3)
- Pfkfb4 (6-phosphofructo-2-kinase/fructose-2,6-biphosphatase 4)
- Pfkl (phosphofructokinase, liver type)
- Pfkm (phosphofructokinase, muscle)
- Pfkp (phosphofructokinase, platelet)
- Pgam1 (phosphoglycerate mutase 1)
- Pgam2 (phosphoglycerate mutase 2)
- Pgk1 (phosphoglycerate kinase 1)
- Pgk1l1 (phosphoglycerate kinase 1 like 1)
- Pgk2 (phosphoglycerate kinase 2)
- Pklr (pyruvate kinase L/R)
- Pkm (pyruvate kinase M1/2)
- Pkml1 (pyruvate kinase M1/2 like 1)
- Tpi1 (triosephosphate isomerase 1)
- Tpi1l1 (triosephosphate isomerase 1 like 1)
- Tpi1l2 (triosephosphate isomerase 1 like 2)
- Ucp2 (uncoupling protein 2)

GO term: ADP metabolic process
The chemical reactions and pathways involving ADP, adenosine 5'-diphosphate.
Identifier: GO:0046031
Synonyms: ADP metabolism
Parent terms: is a purine ribonucleotide metabolic process; is a purine ribonucleoside diphosphate metabolic process
Child terms with annotated genes: ADP biosynthetic process (4); ADP catabolic process (71)
